Organism: Danio rerio
Source: Gene Ontology annotations
Aspect: biological process
Evidence codes: IBA biological aspect of ancestor; IDA direct assay; IEA electronic annotation; IMP mutant phenotype; ISS sequence or structural similarity

Genes annotated directly (3):
- gja1b (gap junction protein alpha 1b): acts upstream of or within, IMP PMID:34379446 | involved in, IEA; IBA
- gjd2b (gap junction protein delta 2b): acts upstream of or within, IDA PMID:15282192 | involved in, IBA
- lhx1a (LIM homeobox 1a): involved in, ISS

Genes annotated directly: involved in, IBA (24):
- fjx1 (four-jointed box kinase 1)
- fgfbp3 (fibroblast growth factor binding protein 3)
- gjb1b (gap junction protein beta 1b)
- gja8a (gap junction protein alpha 8 paralog a)
- gjc4b (gap junction protein gamma 4b)
- gjc4a.2 (gap junction protein gamma 4a.2)
- adra1d (adrenoceptor alpha 1D)
- adra1aa (adrenoceptor alpha 1Aa)
- pomcb (proopiomelanocortin b)
- gja5a (gap junction protein, alpha 5a)
- gjb9a (gap junction protein beta 9a)
- gja12.2 (gap junction protein alpha 12.2)
- fgfbp2a (fibroblast growth factor binding protein 2a)
- gjd6 (gap junction protein delta 6)
- gjd1b (gap junction protein delta 1b)
- adra1ab (adrenoceptor alpha 1Ab)
- gje1a (gap junction protein epsilon 1a)
- panx1b (pannexin 1b)
- fgfbp1b (fibroblast growth factor binding protein 1b)
- gjd4 (gap junction protein delta 4)
- gjz1 (gap junction protein zeta 1)
- si:dkey-91f15.8 (si:dkey-91f15.8)
- gja1a (gap junction protein alpha 1a)
- gja13.2 (gap junction protein alpha 13.2)

Genes annotated directly: involved in, IEA (5):
dhh, efnb3a, ihhb, shha, shhb

Further genes annotated to more specific terms (227):
als2a apba1a apba1b apba2a apba2b c1ql1 c1ql1l2 c1ql2 c1ql3a c1ql4a cacna1ab cadps2 cadpsa cadpsb cbln11 cbln12 cbln17 cbln20 celsr3 cep89 cgasa chata chrm1a chrm2b chrm3a
chrm3b chrm4a chrm4b chrm5a chrm5b chrna1 chrna10a chrna10b chrna11 chrna2b chrna3 chrna4a chrna8 chrna9a chrna9b chrnb1l chrnb2 chrnb4 chrnb5a chrnb5b chrne chrng cnih2 cplx1 cyp26a1
dld dlg1a dlg1b dlg2 dlg3 dlg4a dlg4b doc2b drd1a drd2l drd3 drd4-rs drd4a drd5a drd5b drd7 elfn1a elfn1b elfn2a exoc4 foxp2 gaa gabbr1a gabbr1b gabbr2
gabra1 gabra2a gabra2b gabra5 gabra6a gabra6b gabrb1 gabrb2a gabrb3 gabrb4 gabrd gabrg1 gabrg2 gabrg3 gabrr1 gabrr2a gabrr3b glra1 glra3 glra4a glra4b glrba gpr156 gria2a gria3b
grid1a grid1b grid2 grik1a grik1b grik2 grik3 grik4 grik5 grik6 grin1b grin2aa grin2bb grin2ca grin3ba grin3bb grm1a hcn1 hdc hnf1ba hnf1bb hrh2a htr1aa htr1fa htr2aa
htr2cl2 htr4 htr5aa htr6 htr7a htr7b htr7c htr7d insyn1 insyn2aa insyn2ab kcnq3 kpna1 lin7a lin7b lrp4 napbb necab2 nlgn3a nlgn3b npas4a or90b1 or90e2 otofa p2rx3a
p2rx3b p2rx4a p2rx5 p2rx8 park7 pcdh19 pdzd11 plcl1 plcl2 pnoca porcn prr7 ptprn2 ptprna ptprnb rab3gap2 rgs8 ric3a rims3 scn1lab shisa7a shisa7b si:ch211-176g13.8 si:ch211-251b21.1 si:ch211-264f5.8
si:ch73-278m9.1 si:dkey-175g6.2 si:dkey-247m21.3 si:dkeyp-110c7.4 si:dkeyp-74b6.2 slc17a6a slc17a6b slc17a7b slc17a8 slc18a3a slc18a3b slc44a4 slc5a7b slc6a2 snap23.1 snap23.2 snap25a snap25b snap29 snap47 snapin sncgb stxbp1a sv2a sv2bb
sv2ca syn1 syn2a syn2b syn3 synj1 syt10 syt11a syt11b syt13 syt1a syt2a syt2b syt3 syt5b syt6a syt7a syt7b syt9a taar19s th2 unc13a unc13ba unc13bb unc13c
vip wls

GO term: cell-cell signaling
Any process that mediates the transfer of information from one cell to another. This process includes signal transduction in the receiving cell and, where applicable, release of a ligand and any processes that actively facilitate its transport and presentation to the receiving cell. Examples include signaling via soluble ligands, via cell adhesion molecules and via gap junctions.
Identifier: GO:0007267
Synonyms: cell-cell signalling
Parent terms: is a cell communication; is a signaling
Child terms with annotated genes: mesodermal-endodermal cell signaling (1); gamma-aminobutyric acid signaling pathway (15); cerebellar Purkinje cell-granule cell precursor cell signaling (1); signal release (41); paracrine signaling (1); cell-cell signaling involved in cell fate commitment (1); synaptic signaling (201)
